Streptomyces clavuligerus: curated Gene Ontology annotations
Source: UniProt-GOA
Evidence codes: EXP inferred from experiment; IDA direct assay; IMP mutant phenotype; IPI physical interaction

1,8-cineole synthase activity (molecular function, GO:0102313)
- cnsA (1,8-cineole synthase): enables, IDA PMID:21726035; enables, IDA PMID:28966840; enables, EXP PMID:28144299

L-lysine:2-oxoglutarate 6-transaminase activity (molecular function, GO:0045484)
- lat (L-lysine-epsilon aminotransferase): enables, EXP PMID:8579831; enables, EXP PMID:8900065; enables, EXP PMID:9172431

N2-(2-carboxyethyl)arginine synthase activity (molecular function, GO:0033848)
- ceaS (N(2)-(2-carboxyethyl)arginine synthase): enables, IDA PMID:18052280

R-linalool synthase activity (molecular function, GO:0034008)
- SCLAV_p1185 (R-linalool synthase): enables, IDA PMID:28966840

magnesium ion binding (molecular function, GO:0000287)
- ceaS: enables, IDA PMID:18052280; enables, IDA PMID:19477162
- cnsA: enables, IDA PMID:28966840
- SCLAV_p1185: enables, IDA PMID:28966840

proclavaminate amidinohydrolase activity (molecular function, GO:0033972)
- pah (Proclavaminate amidinohydrolase): enables, EXP PMID:12020346

protein binding (molecular function, GO:0005515)
- P35804 (Beta-lactamase inhibitory protein): enables, IPI with UniProtKB:P62593 PMID:11573088; enables, IPI with UniProtKB:P62593 PMID:15618400

thiamine pyrophosphate binding (molecular function, GO:0030976)
- ceaS: enables, IDA PMID:19477162

thioredoxin-disulfide reductase (NADPH) activity (molecular function, GO:0004791)
- trxB (Thioredoxin reductase): enables, EXP PMID:8349555

extracellular region (cellular component, GO:0005576)
- P35804: located in, EXP PMID:2203736

clavulanic acid biosynthetic process (biological process, GO:0033050)
- Q8KRB5 (N-acetyltransferase domain-containing protein): involved in, IMP PMID:14693539
- Q8KRB4 (Solute-binding protein family 5 domain-containing protein): involved in, IMP PMID:14693539
- Q83Z60 (ATP-grasp domain-containing protein): involved in, IMP PMID:14693539

farnesyl diphosphate metabolic process (biological process, GO:0045338)
- SCLAV_p1185: involved in, IDA PMID:28966840

geranyl diphosphate metabolic process (biological process, GO:0033383)
- cnsA: involved in, IDA PMID:28966840
- SCLAV_p1185: involved in, IDA PMID:28966840

regulation of beta-lactamase activity (biological process, GO:0033252)
- P35804: involved in, IMP PMID:21238457
